# METHADONE

Organism: Homo sapiens
Source: Probes & Drugs

Targets (28):
- ABCB1 (ATP binding cassette subfamily B member 1): cellular pActivity 5.12
- AOX1 (aldehyde oxidase 1): biochemical pActivity 7.52
- CACNA1C (calcium voltage-gated channel subunit alpha1 C): cellular pActivity 4.43
- CACNA1D (calcium voltage-gated channel subunit alpha1 D): cellular pActivity 4.43
- CACNA1F (calcium voltage-gated channel subunit alpha1 F): cellular pActivity 4.43
- CACNA1S (calcium voltage-gated channel subunit alpha1 S): cellular pActivity 4.43
- CHRNA3 (cholinergic receptor nicotinic alpha 3 subunit): antagonist
- CHRNA4 (cholinergic receptor nicotinic alpha 4 subunit): antagonist
- CHRNA7 (cholinergic receptor nicotinic alpha 7 subunit): agonist
- CHRNB2 (cholinergic receptor nicotinic beta 2 subunit): antagonist
- CYP2B6 (cytochrome P450 family 2 subfamily B member 6): biochemical pActivity 5.0
- DRD2 (dopamine receptor D2): biochemical pActivity 5.57
- DRD3 (dopamine receptor D3): biochemical pActivity 5.68
- DRD4 (dopamine receptor D4): biochemical pActivity 4.58
- GRIN1 (glutamate ionotropic receptor NMDA type subunit 1): antagonist
- GRIN2A (glutamate ionotropic receptor NMDA type subunit 2A): antagonist
- GRIN2B (glutamate ionotropic receptor NMDA type subunit 2B): antagonist
- GRIN2C (glutamate ionotropic receptor NMDA type subunit 2C): antagonist
- GRIN2D (glutamate ionotropic receptor NMDA type subunit 2D): antagonist
- GRIN3A (glutamate ionotropic receptor NMDA type subunit 3A): antagonist
- GRIN3B (glutamate ionotropic receptor NMDA type subunit 3B): antagonist
- HTR3A (5-hydroxytryptamine receptor 3A): antagonist
- KCNH2 (potassium voltage-gated channel subfamily H member 2): biochemical pActivity 5.01
- MRGPRX2 (MAS related GPR family member X2): cellular pActivity 4.36
- OPRD1 (opioid receptor delta 1): agonist; biochemical pActivity 5.96
- OPRK1 (opioid receptor kappa 1): biochemical pActivity 6.29
- OPRM1 (opioid receptor mu 1): agonist; biochemical pActivity 8.39; drug target
- SLC6A4 (solute carrier family 6 member 4): biochemical pActivity 6.92
